Gene list: er to golgi vesicle-mediated transport
Species: Homo sapiens
Database: Harmonizome dataset GO Biological Process Annotations 2015
Description: The directed movement of substances from the endoplasmic reticulum (ER) to the Golgi, mediated by COP II vesicles. Small COP II coated vesicles form from the ER and then fuse directly with the cis-Golgi. Larger structures are transported along microtubules to the cis-Golgi. (Gene Ontology, GO_0006888)
Link: http://amigo.geneontology.org/amigo/term/GO:0006888
Set type: biological process

Genes (65):
ANK1 ATL2 ATL3 BCAP29 BCAP31 BET1 CNIH4 COG3 COPE CREB3L2 CUL3 ERGIC1 GOPC GOSR1 GOSR2 HTT KLHL12 LMAN1 LMAN2L LMF1 MPPE1 NRBP1 PREB RAB1A RAB1B
RAB29 RAB2A RAB35 RANGRF SAR1B SEC13 SEC22A SEC22B SEC22C SEC23A SEC23B SEC24A SEC24B SEC24C SEC24D SEC31A SPAST STX17 STX5 TBC1D20 TEX261 TMED10 TMED2 TRAPPC1 TRAPPC2
TRAPPC2L TRAPPC4 TRAPPC8 USE1 USO1 VAMP4 VAMP7 VAPA VAPB VCP VTI1A VTI1B WHAMM YKT6 ZW10
